Rag1
Mus musculus, miEAA, TransmiR Transcription factors precursor

microRNAs (62):
mmu-let-7i mmu-mir-103-2 mmu-mir-12180 mmu-mir-12191 mmu-mir-128-1 mmu-mir-1291 mmu-mir-142a mmu-mir-142b mmu-mir-148b mmu-mir-15b mmu-mir-16-2 mmu-mir-186 mmu-mir-1894 mmu-mir-1898 mmu-mir-1902 mmu-mir-1931 mmu-mir-1938 mmu-mir-1946b mmu-mir-1966 mmu-mir-1982 mmu-mir-207 mmu-mir-3084-2 mmu-mir-3103 mmu-mir-3473g mmu-mir-378a
mmu-mir-5113 mmu-mir-5122 mmu-mir-5125 mmu-mir-5618 mmu-mir-5627 mmu-mir-6236 mmu-mir-6418 mmu-mir-677 mmu-mir-6897 mmu-mir-6910 mmu-mir-6911 mmu-mir-6920 mmu-mir-6935 mmu-mir-6936 mmu-mir-6942 mmu-mir-6957 mmu-mir-6958 mmu-mir-6973a mmu-mir-6979 mmu-mir-7002 mmu-mir-7008 mmu-mir-7013 mmu-mir-7015 mmu-mir-7024 mmu-mir-7041
mmu-mir-7058 mmu-mir-7077 mmu-mir-7078 mmu-mir-7090 mmu-mir-7116 mmu-mir-7237 mmu-mir-7658 mmu-mir-7672 mmu-mir-8104 mmu-mir-8108 mmu-mir-8113 mmu-mir-873b
